Organism: Arabidopsis thaliana
Source: Gene Ontology annotations
Aspect: biological process
Evidence codes: IBA biological aspect of ancestor; IEA electronic annotation

Genes annotated directly (3):
- AT3G27110 (Peptidase family M48 family protein): involved in, IBA
- ATSTE24 (Peptidase family M48 family protein): involved in, IEA; IBA
- FACE2 (farnesylated protein-converting enzyme 2): involved in, IEA; IBA

GO term: CAAX-box protein processing
The second process in a series of specific posttranslational modifications to the CAAX box region of CAAX box proteins, in which the last three amino acids of the protein (AAX) are removed by proteolysis.
Identifier: GO:0071586
Parent terms: is a protein processing; part of CAAX-box protein maturation
